Organism: Mus musculus
Source: DoRothEA, low-confidence levels D and E
Confidence scale: A (highest, curated) to E (lowest, predicted from motifs or co-expression)

Confidence E, positive mode of regulation (220):
Prpf3, Cry2, Ilkap, Mast2, Czib, Xpa, Efemp2, Cbx7, P4hb, Arhgef17, Dipk1b, Ctsb, Evc2, Cers5, Brd3os, Dhcr7, Aamdc, Zcwpw1, Dph7, Fmc1, Ssbp2, Cramp1, Rps25, Iscu, Mob2,
Taf3, Gprasp1, Thoc1, Zfp358, Grik5, Add1, Rnf5, Arl6ip4, Cln5, Maml1, Rpl4, Rragb, Parp6, Gtf2ird2, Arl3, Cdadc1, Flt3l, Dnajc18, Zfp9, Cep68, Cacnb1, Zscan18, Rpl29, Wnt6, Map7d3,
Pcbp4, Pfdn5, Tmod2, Inpp5a, Sarnp, Arhgef25, Tomm7, Zfand1, Akt3, Vdac1, Mrps21, Hrc, Eif3g, Nek9, Prrt1, Mutyh, Thyn1, Emd, Naca, Kat8, Tceal1, Alkbh1, Nacad, Zkscan14, Fxyd1,
Lamb2, Csnk1e, Vamp2, Fbxw4, Kank2, Klhdc1, Fkbp8, Zkscan17, Ngdn, Rab11fip3, Zrsr2-ps1, H2az2, Parl, Numbl, Thap7, Ercc5, Rpl22, Ppif, Ezh1, Zc3h10, 4933405L10Rik, Zfp251, Rgs11, Plcg1, Trpc1,
Spata6, Spry2, Scmh1, Zbtb4, Fcgr3, Amz2, Nr2f2, Ctsf, Helq, Sgf29, Tspyl2, Rps27rt, Nt5c3b, Map3k3, Tns2, Ing1, Ccnb1ip1, Tulp3, Trpv4, Epc1, Usp13, Lims2, Cdipt, Hand2, 4933427D14Rik,
Eif3l, Crtap, Magi2, Anks3, Apbb1, Tmem50b, Nenf, Anapc16, Ttf1, Lrch2, Cryzl1, Zfp647, Tsc22d1, Acbd4, Crtc3, Dtx3, Negr1, Eif3f, Tmem8b, Mill2, Slc25a38, Il11ra2, Gon4l, Timm9, Npr2,
Zfp438, Phf1, Ppp1r3f, Pou6f1, Arhgap10, Rpl14, Eif4enif1, Zfp28, Mecp2, Rbm47, Cdkn1b, Maf1, Eid2b, Mill1, Snrpn, 2510002D24Rik, St6galnac6, Cdk9, Lrch1, Fbxo31, Rpl19, Tmem240, Tars3, Radil, Hid1,
Il11ra1, Terf2ip, Cfap36, Zfp637, Clpb, Phf2, Aip, Piwil4, Vps72, Tcea2, Lgi4, Tubg2, Nfatc4, Sorbs3, Bivm, Pcnp, Pkd2, Commd6, Pde1a, Rpl37, Enkd1, Dcp1b, Uvrag, Lama5, H2aj,
Sobp, Eno2, Copg1, Habp4, Scamp2, Caml, Zfp2, Rnf180, Zfp7, Uimc1, Eif3h, Ampd3, Efhd1, Zscan21, Stmn4, Fcgr2b, Zfp763, Prkra, Tnfsf12, Rras

Transcription factor: Zfp995 (zinc finger protein 995)
